Organism: Homo sapiens
Source: ChEA3 tissue library, pancreas
Content: genes co-expressed with the factor in samples of this tissue

Co-expressed genes (300):
APC2, PMS2CL, ANKRD13B, TACC2, RPTOR, FBXL18, WDR55, POLR1A, CARS1, BAHCC1, MTCL2, ZNF8, SLX4, HCFC1, ZNF646, ACP4, CACNA1G, FOXK2, LETM1, MIDEAS, TRERF1, ABCB9, TMEM120B, KMT2D, HOXB13,
NOL9, ATP8B3, BCORL1, PPARGC1B, RNF215, TRIM41, BCAN, PRDM15, FOXL2NB, GRIN2C, MDN1, MYBBP1A, PTPN14, TRIM65, CLUH, PNPLA6, LRWD1, NTN3, DHX37, PLCXD1, RNF216, RP11-958N24.1, FAM86B3P, SBK3, TAS1R3,
ABCG4, PRRT4, LIMD1, DPP9, ADAM11, FOXD4L1, MMP17, RP11-152F13.13, PGAM5, SRGAP1, MAP3K10, EP400, CDAN1, AC024560.3, PCNX3, PTPRS, SMIM45, SLC4A9, RP11-598D12.4, HPCAL1, TSC22D2, URB1, DNAAF5, TBC1D8, INTS1,
ABCD1, UBR4, RBM28, CTC-281F24.5, RRP12, STX1B, POLE, UBE2O, ZNF121, MEGF11, SMG1, HSD17B1, XYLT2, KCNJ12, SLFNL1, LA16C-60H5.7, TNRC18, GAREM2, SETD1A, TPCN2, PKD1P1, ZCCHC8, LRRC3, NEU3, RNFT2,
TAOK2, EEF2K, OTX1, DLX4, GTF2IP7, TYRO3P, CBARP, C2CD2L, NCOR2, PFAS, CHD5, FASN, FBXO44, ADGRL1, ADCY7, STARD9, IGSF9B, CACTIN, AHNAK2, EPHA2, CEP164, PYGB, CALML6, CCN5, HAPLN2,
NPAS2, DFFA, C2CD3, SEBOX, CHRNA4, NACC1, RP11-381O7.3, CICP22, MORN1, CLCN2, NPC1, NPHP4, GJC1, ATG2A, WDR62, NDE1, ZNF780A, CELSR1, CLN3, LONP1, LRIG2, LRP5, SMG1P7, PKD1P6, DVL1,
KNTC1, MNT, RYR1, ARHGEF11, SLC7A5, LTO1, RP11-343C2.10, MKNK2, CBX4, GOLGA2P7, LHX3, TBC1D3B, CHFR, AP5Z1, SLC35D4, PRICKLE3, DGKD, SEMA4B, CEP250, CHST12, SCN4A, TCOF1, B4GALT2, KCNIP3, ABCC1,
CICP13, TMEM201, GOLGA8K, ZNF788P, GUCA1B, SPMAP2, NSD2, LRFN1, SLC66A2, L2HGDH, HELB, DNHD1, TTL, FBXL19, CICP3, PLK5, CACNG7, PKD1, ADGRB2, PDPK2P, XRCC2, PDP2, WTIP, RP11-815J4.7, ANKLE1,
SLC9A7, ALX4, KLHL26, STARD8, ICOSLG, TMPRSS9, SLC7A5P1, MGAT5B, CSPG4P12, PHF12, SCARB1, TMEM41B, PELP1, PSPN, TLE3, SLC1A5, ACSF3, SLC35G6, BNIP3P42, H3-4, NFAT5, ZNF687, RP11-146E13.5, CSPG4P10, BRAT1,
HCAR1, PRR13P1, TTC9B, MTND5P28, ZNF526, NKPD1, PRKAB1, THOP1, C1QL4, FBXL20, HERC2, L3MBTL1, SLC4A2, C1QTNF12, RP1L1, CSPG4P11, XPNPEP3, GCN1, HINFP, SCLY, OBSCN, SHMT1P1, ZNF519, PPRC1, ST3GAL2,
YEATS2, NPHP3, AC017081.1, AC017081.3, PPP6R1, PPAN-P2RY11, CRIPTOP5, MMS22L, NOC2L, MTX1LP, SLC9A5, ZC3H18, DNAH17, NF2, CEP89, SBF1, NCDN, RP11-613H2.1, POU2F1, PRDM11, GPSM2, SSX2B, BEAN1, CROCCP2, S100PBP,
MYOM3, AMBRA1, XAB2, DUXAP9, NCLN, SPATA25, RP11-496I2.5, SPNS1, PROCA1, ALDH8A1, EML4, POM121L6P, NAGPA, OLA1P3, TYSND1, ZNF74, SLCO4A1, TTC28, CCDC88A, B4GALNT2, ZNF385C, RAD51D, NLRX1, PLXND1, MECP2

Transcription factor: FOXK1 (forkhead box K1)
